blood vessel endothelial cell fate specification (GO:0097101)
Homo sapiens, miEAA, GO Annotations indirect mature

microRNAs (81):
- hsa-miR-15b-5p
- hsa-miR-424-5p
- hsa-miR-6077
- hsa-miR-320b
- hsa-miR-3133
- hsa-miR-4474-3p
- hsa-miR-25-3p
- hsa-miR-6811-5p
- hsa-miR-548z
- hsa-miR-548h-3p
- hsa-miR-218-5p
- hsa-miR-3622b-3p
- hsa-miR-6838-5p
- hsa-miR-3714
- hsa-miR-9-3p
- hsa-miR-4693-5p
- hsa-miR-6765-3p
- hsa-miR-3923
- hsa-miR-2467-3p
- hsa-miR-4742-5p
- hsa-miR-18a-5p
- hsa-miR-15a-5p
- hsa-miR-208a-5p
- hsa-miR-892a
- hsa-miR-363-3p
- hsa-miR-3622a-3p
- hsa-miR-193b-5p
- hsa-miR-6815-3p
- hsa-miR-548ac
- hsa-miR-548ah-5p
- hsa-miR-32-3p
- hsa-miR-5585-3p
- hsa-miR-4760-5p
- hsa-miR-4468
- hsa-miR-3680-3p
- hsa-miR-490-3p
- hsa-miR-3609
- hsa-miR-545-3p
- hsa-miR-2681-5p
- hsa-miR-497-5p
- hsa-miR-302f
- hsa-miR-320d
- hsa-miR-195-5p
- hsa-miR-6511b-5p
- hsa-miR-3064-3p
- hsa-miR-16-5p
- hsa-miR-4708-3p
- hsa-miR-32-5p
- hsa-miR-532-5p
- hsa-miR-6511a-5p
- hsa-miR-320a-3p
- hsa-miR-507
- hsa-miR-92a-3p
- hsa-miR-92b-3p
- hsa-miR-7-5p
- hsa-miR-1910-3p
- hsa-miR-367-3p
- hsa-miR-8061
- hsa-miR-320c
- hsa-miR-3140-3p
- hsa-miR-557
- hsa-miR-375-3p
- hsa-miR-208b-5p
- hsa-let-7b-5p
- hsa-miR-133a-3p
- hsa-miR-548d-3p
- hsa-miR-4429
- hsa-miR-548bb-3p
- hsa-miR-4715-3p
- hsa-miR-450b-5p
- hsa-miR-186-5p
- hsa-miR-6809-5p
- hsa-miR-561-3p
- hsa-miR-4774-5p
- hsa-miR-619-3p
- hsa-miR-124-3p
- hsa-miR-153-5p
- hsa-miR-155-5p
- hsa-miR-4318
- hsa-miR-4446-5p
- hsa-miR-6814-5p
